Organism: Mus musculus
Source: TransmiR v3, ChIP-seq

Level 1: binding at a predicted promoter (252):
mmu-mir-3962, mmu-mir-26a-2, mmu-mir-6986, mmu-mir-675, mmu-mir-466m, mmu-mir-501, mmu-mir-7665, mmu-mir-185, mmu-mir-193a, mmu-mir-467a-9, mmu-mir-466h, mmu-mir-5136, mmu-mir-466b-6, mmu-mir-12192, mmu-mir-7023, mmu-mir-669a-3, mmu-mir-1982, mmu-mir-6991, mmu-mir-6414, mmu-mir-6940, mmu-mir-7084, mmu-mir-467a-8, mmu-mir-449b, mmu-mir-6537, mmu-mir-466g,
mmu-mir-3065, mmu-mir-297a-2, mmu-mir-7055, mmu-mir-497a, mmu-mir-139, mmu-mir-7223, mmu-mir-6367, mmu-mir-126b, mmu-mir-466b-8, mmu-mir-7676-2, mmu-mir-669d-2, mmu-mir-26b, mmu-mir-721, mmu-mir-5106, mmu-mir-466p, mmu-mir-432, mmu-mir-708, mmu-mir-3473f, mmu-mir-669m-1, mmu-mir-6988, mmu-mir-1928, mmu-mir-466f-2, mmu-mir-124-3, mmu-mir-212, mmu-mir-218-1,
mmu-mir-6394, mmu-mir-297a-4, mmu-mir-5615-1, mmu-mir-532, mmu-mir-466d, mmu-mir-669p-1, mmu-mir-188, mmu-mir-8100, mmu-mir-20a, mmu-mir-3075, mmu-mir-669a-8, mmu-mir-3473c, mmu-mir-1906-1, mmu-mir-211, mmu-mir-680-2, mmu-mir-7028, mmu-mir-6376, mmu-mir-8112, mmu-mir-6951, mmu-mir-466b-7, mmu-mir-143, mmu-mir-5112, mmu-mir-466b-1, mmu-mir-6956, mmu-mir-6968,
mmu-mir-449a, mmu-mir-669b, mmu-mir-1903, mmu-mir-12201, mmu-mir-6516, mmu-mir-1942, mmu-mir-19a, mmu-mir-194-2, mmu-mir-7006, mmu-mir-12191, mmu-mir-297a-3, mmu-mir-190b, mmu-mir-467a-3, mmu-mir-3073b, mmu-mir-136, mmu-mir-674, mmu-mir-9-2, mmu-mir-18a, mmu-mir-669a-4, mmu-mir-195a, mmu-mir-12184, mmu-mir-421, mmu-mir-466e, mmu-mir-7080, mmu-mir-467c,
mmu-mir-6995, mmu-mir-467a-1, mmu-mir-5616, mmu-mir-7225, mmu-mir-297b, mmu-mir-449c, mmu-mir-466f-3, mmu-mir-7033, mmu-mir-669i, mmu-mir-1190, mmu-mir-669a-1, mmu-mir-669a-9, mmu-mir-193b, mmu-mir-132, mmu-mir-425, mmu-mir-7218, mmu-mir-301b, mmu-mir-669a-11, mmu-mir-7062, mmu-mir-7012, mmu-mir-466b-3, mmu-mir-374b, mmu-mir-92a-1, mmu-mir-669l, mmu-mir-6385,
mmu-mir-6352, mmu-mir-7044, mmu-mir-192, mmu-mir-7046, mmu-mir-7119, mmu-mir-505, mmu-mir-467a-10, mmu-mir-219b, mmu-mir-7016, mmu-mir-669m-2, mmu-mir-7688, mmu-mir-204, mmu-mir-669a-6, mmu-mir-466b-2, mmu-mir-669e, mmu-mir-7064, mmu-mir-12200, mmu-mir-688, mmu-mir-669a-10, mmu-mir-669n, mmu-mir-6405, mmu-mir-12193, mmu-mir-8099-1, mmu-mir-500, mmu-mir-770,
mmu-mir-467d, mmu-mir-691, mmu-mir-130b, mmu-mir-7a-1, mmu-mir-8105, mmu-mir-466a, mmu-mir-191, mmu-mir-7067, mmu-mir-9-3, mmu-mir-1963, mmu-mir-466o, mmu-mir-3102, mmu-mir-8109, mmu-mir-546, mmu-mir-718, mmu-mir-128-1, mmu-mir-3059, mmu-mir-17, mmu-mir-3569, mmu-mir-7660, mmu-mir-30c-2, mmu-mir-434, mmu-mir-7117, mmu-mir-5119, mmu-mir-297c,
mmu-mir-7653, mmu-mir-669d, mmu-mir-125b-1, mmu-mir-669h, mmu-mir-3106, mmu-mir-7004, mmu-mir-3971, mmu-mir-669a-12, mmu-mir-5113, mmu-mir-6930, mmu-mir-6347, mmu-mir-21c, mmu-mir-762, mmu-mir-5620, mmu-mir-6936, mmu-mir-5627, mmu-mir-466b-4, mmu-mir-467b, mmu-mir-466i, mmu-mir-466c-3, mmu-mir-3074-2, mmu-mir-760, mmu-mir-2861, mmu-mir-467a-7, mmu-mir-466c-2,
mmu-mir-706, mmu-mir-466c-1, mmu-mir-669g, mmu-mir-669a-5, mmu-mir-145a, mmu-mir-467a-6, mmu-mir-7025, mmu-mir-330, mmu-mir-669f, mmu-mir-6539, mmu-mir-8116, mmu-mir-759, mmu-mir-466n, mmu-mir-187, mmu-mir-669o, mmu-mir-7687, mmu-mir-467a-5, mmu-mir-6946, mmu-mir-218-2, mmu-mir-669c, mmu-mir-669a-2, mmu-mir-3960, mmu-mir-8117, mmu-mir-669p-2, mmu-mir-6899,
mmu-mir-466f-4, mmu-mir-362, mmu-mir-1893, mmu-mir-101c, mmu-mir-467e, mmu-mir-466b-5, mmu-mir-8091, mmu-mir-7049, mmu-mir-19b-1, mmu-mir-6409, mmu-mir-7226, mmu-mir-467a-4, mmu-mir-7059, mmu-mir-669a-7, mmu-mir-365-1, mmu-mir-669k, mmu-mir-7057, mmu-mir-6387, mmu-mir-467a-2, mmu-mir-6977, mmu-mir-592, mmu-mir-615, mmu-mir-6990, mmu-mir-6353, mmu-mir-669j,
mmu-mir-466l, mmu-mir-466f-1

Level 2: binding at a promoter supported by high-throughput data (57):
mmu-let-7a-2, mmu-let-7f-2, mmu-mir-100, mmu-mir-147, mmu-mir-1894, mmu-mir-1896, mmu-mir-1931, mmu-mir-1938, mmu-mir-1947, mmu-mir-1957a, mmu-mir-1962, mmu-mir-207, mmu-mir-23a, mmu-mir-24-2, mmu-mir-27a, mmu-mir-29b-2, mmu-mir-29c, mmu-mir-3060, mmu-mir-3064, mmu-mir-30c-1, mmu-mir-30e, mmu-mir-3108, mmu-mir-3113, mmu-mir-320, mmu-mir-331,
mmu-mir-335, mmu-mir-3535, mmu-mir-455, mmu-mir-5122, mmu-mir-5130, mmu-mir-5132, mmu-mir-5133, mmu-mir-5709, mmu-mir-6345, mmu-mir-6538, mmu-mir-6902, mmu-mir-6905, mmu-mir-6907, mmu-mir-694, mmu-mir-6945, mmu-mir-6958, mmu-mir-6966, mmu-mir-6979, mmu-mir-6997, mmu-mir-7019, mmu-mir-7022, mmu-mir-7026, mmu-mir-7053, mmu-mir-7065, mmu-mir-7090,
mmu-mir-7237, mmu-mir-7243, mmu-mir-7650, mmu-mir-7652, mmu-mir-8114, mmu-mir-874, mmu-mir-98

Transcription factor: Pds5a (PDS5 cohesin associated factor A)
